Gaucher's disease perinatal lethal
Danio rerio, Alliance of Genome Resources disease annotations

A Gaucher's Disease characterized by perinatal lethality and rapid progression of neurological deterioration that has material basis in homozygous or compound heterozygous mutation in the GBA1 gene on chromosome 1q22.

Identifier: DOID:0110960
Synonyms: Gaucher disease, collodion type; Gaucher disease, fetal; GAUCHER DISEASE, PERINATAL LETHAL
Parent terms: is a Gaucher's disease
Evidence codes: IEA electronic annotation

Associated genes (1):
- gba1 (glucosylceramidase beta 1): implicated via orthology, IEA based on GBA1 (Hsa)
